CLEC5A
Homo sapiens, miEAA, miRTarBase mature

microRNAs (2):
- hsa-miR-125a-5p
- hsa-miR-877-3p
